# Flunitrazepam

Organism: Homo sapiens
Source: Harmonizome dataset HMDB Metabolites of Enzymes
Set type: metabolite
Association: protein-metabolite associations by manual literature curation
Measurement: association by literature curation

Genes (13):
CYP2B6 GABRA6 CYP3A4 CYP2A6 UGT2B7 GABRA3 GABRA5 CYP2C9 TSPO GABRA4 CYP2C19 GABRA2 CYP1A2

Link: http://www.hmdb.ca/metabolites/HMDB15510
